Organism: Homo sapiens
Source: miEAA, NPInter mature

microRNAs (4):
hsa-miR-34a-3p, hsa-miR-34c-3p, hsa-miR-449a, hsa-miR-449b-3p

microRNA set: CERS4
